# response to leptin

Organism: Canis lupus familiaris
Source: Gene Ontology annotations
Aspect: biological process
Evidence codes: IBA biological aspect of ancestor; IEA electronic annotation

Any process that results in a change in state or activity of a cell or an organism (in terms of movement, secretion, enzyme production, gene expression, etc.) as a result of a leptin stimulus. Leptin is a hormone manufactured primarily in the adipocytes of white adipose tissue, and the level of circulating leptin is directly proportional to the total amount of fat in the body. It plays a key role in regulating energy intake and energy expenditure, including appetite and metabolism].

Genes annotated directly (4):
- LEPR (leptin receptor): involved in, IEA
- STAT3 (signal transducer and activator of transcription 3): involved in, IEA
- NR1D1 (nuclear receptor subfamily 1 group D member 1): involved in, IBA; IEA
- LRP2 (LDL receptor related protein 2): involved in, IEA

Further genes annotated to more specific terms (7):
- BBS2 (Bardet-Biedl syndrome 2)
- BBS4 (Bardet-Biedl syndrome 4)
- INHBB (inhibin subunit beta B)
- LEP (leptin)
- MKKS (MKKS centrosomal shuttling protein)
- NR4A3 (nuclear receptor subfamily 4 group A member 3)
- UGCG (UDP-glucose ceramide glucosyltransferase)

Identifier: GO:0044321
Synonyms: response to leptin stimulus
Parent terms: is a response to hormone
Child terms with annotated genes: cellular response to leptin stimulus (9)
